Organism: Homo sapiens
Source: miEAA, NPInter mature

microRNAs (18):
hsa-miR-130a-3p, hsa-miR-130b-3p, hsa-miR-142-3p, hsa-miR-152-3p, hsa-miR-185-3p, hsa-miR-19b-1-5p, hsa-miR-200b-5p, hsa-miR-301a-3p, hsa-miR-301b-3p, hsa-miR-31-5p, hsa-miR-340-5p, hsa-miR-3666, hsa-miR-4295, hsa-miR-454-3p, hsa-miR-4644, hsa-miR-485-3p, hsa-miR-539-3p, hsa-miR-5590-3p

microRNA set: RP11-2E17.1
